# NVP-TAE684 CTD 00004657

Organism: Homo sapiens
Source: Enrichr library DSigDB
Set type: genes related to a drug: targets, kinase assay hits, perturbation signatures and literature links
Resource: http://tanlab.ucdenver.edu/DSigDB/DSigDBv1.0/

Genes (17):
AKT1, ALK, EGF, EGFR, ERBB2, ERBB3, GAB1, HBEGF, HGF, LRRK2, MAPK1, MAPK3, MET, MYCN, STAT3, TGFA, YES1
